Set: GOBP_GAMMA_AMINOBUTYRIC_ACID_SIGNALING_PATHWAY
Species: Homo sapiens
Database: MSigDB 2026.2.Hs, GO biological process
Description: gamma-aminobutyric acid signaling pathway
Exact source: GO:0007214

Members (25):
- ATF4 (activating transcription factor 4)
- GABBR1 (gamma-aminobutyric acid type B receptor subunit 1)
- GABBR2 (gamma-aminobutyric acid type B receptor subunit 2)
- GABRA1 (gamma-aminobutyric acid type A receptor subunit alpha1)
- GABRA2 (gamma-aminobutyric acid type A receptor subunit alpha2)
- GABRA3 (gamma-aminobutyric acid type A receptor subunit alpha3)
- GABRA4 (gamma-aminobutyric acid type A receptor subunit alpha4)
- GABRA5 (gamma-aminobutyric acid type A receptor subunit alpha5)
- GABRA6 (gamma-aminobutyric acid type A receptor subunit alpha6)
- GABRB1 (gamma-aminobutyric acid type A receptor subunit beta1)
- GABRB2 (gamma-aminobutyric acid type A receptor subunit beta2)
- GABRB3 (gamma-aminobutyric acid type A receptor subunit beta3)
- GABRD (gamma-aminobutyric acid type A receptor subunit delta)
- GABRG1 (gamma-aminobutyric acid type A receptor subunit gamma1)
- GABRG2 (gamma-aminobutyric acid type A receptor subunit gamma2)
- GABRG3 (gamma-aminobutyric acid type A receptor subunit gamma3)
- GABRQ (gamma-aminobutyric acid type A receptor subunit theta)
- GABRR1 (gamma-aminobutyric acid type A receptor subunit rho1)
- GABRR3 (gamma-aminobutyric acid type A receptor subunit rho3)
- GNAI2 (G protein subunit alpha i2)
- GPR156 (G protein-coupled receptor 156)
- PLCL1 (phospholipase C like 1 (inactive))
- PLCL2 (phospholipase C like 2)
- SHISA7 (shisa family member 7)
- SLC12A2 (solute carrier family 12 member 2)
